GO0006690 icosanoid metabolic process
Homo sapiens, miEAA, miRWalk GO mature

microRNAs (8):
hsa-let-7b-5p, hsa-miR-10a-5p, hsa-miR-124-3p, hsa-miR-146b-5p, hsa-miR-26b-5p, hsa-miR-30a-5p, hsa-miR-335-5p, hsa-miR-449c-5p
